Organism: Saccharomyces cerevisiae S288C
Source: Gene Ontology annotations
Aspect: biological process
Evidence codes: IBA biological aspect of ancestor; IEA electronic annotation; IGI genetic interaction; IMP mutant phenotype; IPI physical interaction

Genes annotated directly (5):
- SDH5 (succinate dehydrogenase assembly factor SDH5): involved in, IMP PMID:23043141; IBA
- SDH6 (Sdh6p): involved in, IMP PMID:19465911; IPI with SDH2 PMID:24954417; IEA; IBA
- TCM62 (Tcm62p): involved in, IMP (has input respiratory chain complex II (succinate dehydrogenase)) PMID:9822678
- SDH8 (Sdh8p): involved in, IGI with UniProtKB:Q5VUM1 PMID:24954416; IGI with UniProtKB:Q9VLU6 PMID:24954416; IMP PMID:24954416; IBA
- SDH7 (Sdh7p): involved in, IPI with SDH2 PMID:24954417; IEA; IBA

GO term: mitochondrial respiratory chain complex II assembly
The aggregation, arrangement and bonding together of a set of components to form respiratory chain complex II, in the mitochondrial inner membrane.
Identifier: GO:0034553
Parent terms: is a mitochondrial respiratory chain complex assembly; is a respiratory chain complex II assembly
